Organism: Mus musculus
Source: miEAA, miRWalk GO mature

microRNAs (12):
mmu-let-7b-5p, mmu-miR-146a-5p, mmu-miR-17-5p, mmu-miR-18a-5p, mmu-miR-19b-3p, mmu-miR-205-5p, mmu-miR-20a-5p, mmu-miR-214-3p, mmu-miR-216a-5p, mmu-miR-217-5p, mmu-miR-21a-5p, mmu-miR-486a-5p

microRNA set: GO0031642 negative regulation of myelination
